Category: mRNA functions: processing: snRNP
Species: Caenorhabditis elegans
Database: WormCat

Genes (39):
C18A3.3, F23F1.5, F40F8.11, F53H1.4, ints-9, mog-2, mrps-10, MTCE.7, prp-31, prp-8, rnp-2, rnp-3, rnp-6, sap-140, sna-1, sna-2, snpc-1.1, snpc-1.2, snpc-1.4, snpc-3.1, snpc-3.2, snpc-3.3, snpc-3.4, snpc-4, snr-1,
snr-2, snr-3, snr-4, snr-5, snr-6, snr-7, snrp-200, snrp-27, snrp-3, snrp-40.1, snrp-40.2, sut-1, Y48G1BL.8, ZK795.3
